Organism: Caenorhabditis elegans
Source: WormEnrichr library GO Cellular Component AutoRIF Predicted zscore
Set type: genes predicted for the term from their co-expression with genes already linked to it

Genes (200):
asb-2, alp-1, cisd-3.2, rps-11, col-170, act-5, vha-4, itx-1, F09B12.3, ifb-2, nduf-9, ucr-2.1, zig-12, mua-6, nep-22, test-1, gyg-1, vha-11, adt-2, cor-1, F40F8.4, cpr-5, bckd-1B, C18B2.5, mppa-1,
F09E5.3, gta-1, far-8, C46G7.1, alh-6, F55A11.6, rol-6, rpl-23A.1, pgm-2, vha-6, csq-1, arrd-14, nuo-2, strt-10, pacs-1, F07A11.4, ech-5, W10G11.19, nuo-6, C05D12.3, gly-8, C14H10.3, F38B6.4, aldo-1, glt-1,
Y39G8B.1, lpd-5, scav-1, spds-1, mrps-27, ipgm-1, C18A11.3, mrpl-50, lep-5, nfs-1, mans-2, dpy-13, K05C4.2, ampd-1, C23H3.2, pcp-1, maph-1.1, dhs-3, cah-3, ttr-18, ras-2, unc-27, pho-1, mrpl-4, got-1.2,
mrpl-22, inx-16, srlf-32, Y43F8C.13, gpd-3, C38H2.2, vha-16, mrps-14, mct-3, spig-11, pcp-3, haf-4, idhb-1, F53B3.6, bas-1, F40A3.6, rpl-19, haf-9, C46G7.2, dpy-9, Y7A5A.1, sqt-2, dsc-4, F16F9.4, W10C8.5,
F56F10.1, col-166, sqt-1, ads-1, faxc-2, gst-36, acox-1.4, AC3.5, lias-1, cpz-2, T08B1.1, bcat-1, tpi-1, ZK1321.4, col-168, math-26, K02D10.1, dap-3, R07E3.1, C16A3.5, vha-20, ZK809.8, rskn-2, zip-3, atn-1,
tald-1, dct-6, tric-1B.1, sdha-1, ucr-2.2, exc-15, acs-5, pcp-4, pes-7, sir-2.2, ZK593.3, nhx-2, prdx-3, tdo-2, pbo-1, gcst-1, gst-27, adk-1, pdhb-1, R119.3, idhg-2, ges-1, W04E12.7, ZK1307.1, Y116A8C.27,
ptr-14, apy-1, mlc-1, ugt-17, K09E2.3, gas-1, spl-1, K03B8.6, Y32F6A.4, fkb-3, xdh-1, snf-3, slc-36.2, C18B2.3, adah-1, timm-23, ndua-12, C52D10.3, acdh-9, dpyd-1, ndus-8, smp-2, tba-4, nspg-13, oatr-1,
lbp-6, slc-25A37, hpd-1, mlc-2, asg-2, cyc-2.1, mrps-12, gpd-2, nhl-1, Y54F10AM.8, F54A3.5, cgr-1, gsnl-1, F44B9.2, mrpl-41, gst-26, ctsa-3.1, nhx-8, mif-2, alh-12, dhcr-24, lon-3, ncx-1, anmt-2, nduf-7

Gene list: mitochondrial intermembrane space (GO:0005758)
